Organism: Homo sapiens
Source: Harmonizome dataset ENCODE Transcription Factor Targets (part 2 of 4)
Set type: transcription factor
Association: target gene-transcription factor associations by binding of transcription factor near transcription start site of gene
Measurement: transcription factor DNA-binding by ChIP-seq

Genes, continued:
CEP19, CEP192, CEP20, CEP250, CEP290, CEP295, CEP295NL, CEP350, CEP41, CEP43, CEP44, CEP55, CEP57, CEP57L1, CEP63, CEP68, CEP70, CEP72, CEP76, CEP78, CEP83, CEP85, CEP85L, CEP89, CEP95,
CEP97, CEPT1, CERCAM, CERK, CERKL, CERS1, CERS2, CERS3, CERS4, CERS5, CERS6, CERT1, CES1, CES1P1, CES2, CES3, CES4A, CES5AP1, CETN1, CETN2, CETN3, CETN4P, CETP, CFAP100, CFAP107,
CFAP119, CFAP126, CFAP141, CFAP144, CFAP144P1, CFAP157, CFAP161, CFAP184, CFAP20, CFAP206, CFAP20DC, CFAP210, CFAP221, CFAP263, CFAP276, CFAP298, CFAP299, CFAP300, CFAP36, CFAP410, CFAP418, CFAP43, CFAP44, CFAP45, CFAP46,
CFAP47, CFAP52, CFAP53, CFAP57, CFAP58, CFAP61, CFAP65, CFAP68, CFAP69, CFAP70, CFAP73, CFAP74, CFAP77, CFAP90, CFAP91, CFAP92, CFAP95, CFAP96, CFAP97, CFAP97D1, CFB, CFC1, CFC1B, CFD, CFDP1,
CFH, CFHR1, CFHR2, CFHR3, CFHR4, CFI, CFL1, CFL1P1, CFL2, CFLAR, CFLAR-AS1, CFP, CFTR, CGA, CGAS, CGB1, CGB2, CGB3, CGB5, CGB7, CGB8, CGGBP1, CGN, CGNL1, CGREF1,
CGRRF1, CH25H, CHAC1, CHAC2, CHAD, CHADL, CHAF1A, CHAF1B, CHAMP1, CHAT, CHCHD1, CHCHD10, CHCHD2, CHCHD3, CHCHD4, CHCHD5, CHCHD6, CHCHD7, CHCT1, CHD1, CHD1L, CHD2, CHD3, CHD4, CHD5,
CHD6, CHD7, CHD8, CHD9, CHDH, CHEK1, CHEK2, CHEK2P2, CHERP, CHFR, CHGA, CHGB, CHI3L1, CHI3L2, CHIA, CHIC1, CHIC2, CHID1, CHIT1, CHKA, CHKB, CHKB-CPT1B, CHL1, CHLSN, CHM,
CHML, CHMP1A, CHMP1B, CHMP2A, CHMP2B, CHMP3, CHMP4A, CHMP4B, CHMP4C, CHMP5, CHMP6, CHMP7, CHN1, CHN2, CHODL, CHORDC1, CHP1, CHP2, CHPF, CHPF2, CHPT1, CHRAC1, CHRD, CHRDL1, CHRDL2,
CHRFAM7A, CHRM1, CHRM2, CHRM3, CHRM4, CHRNA1, CHRNA10, CHRNA2, CHRNA3, CHRNA4, CHRNA5, CHRNA6, CHRNA7, CHRNA9, CHRNB1, CHRNB2, CHRNB3, CHRNB4, CHRND, CHRNE, CHRNG, CHST1, CHST10, CHST11, CHST12,
CHST13, CHST14, CHST15, CHST2, CHST3, CHST4, CHST5, CHST6, CHST7, CHST8, CHST9, CHSY1, CHSY3, CHTF18, CHTF8, CHTOP, CHUK, CHURC1, CHURC1-FNTB, CIAO1, CIAO2A, CIAO2B, CIAPIN1, CIART, CIB1,
CIB2, CIB3, CIBAR1, CIBAR1-DT, CIBAR2, CIC, CIDEA, CIDEB, CIDEC, CIDECP1, CIITA, CILK1, CILP, CILP2, CIMAP2, CIMIP1, CIMIP2A, CIMIP2B, CIMIP2C, CIMIP5, CIMIP6, CIMIP7, CINP, CIP2A, CIPC,
CIRBP, CIRBP-AS1, CIROZ, CIRSR, CISD1, CISD2, CISD3, CISH, CIT, CITED1, CITED2, CITED4, CIZ1, CKAP2, CKAP2L, CKAP4, CKAP5, CKB, CKLF, CKLF-CMTM1, CKM, CKMT1A, CKMT1B, CKMT2, CKS1B,
CKS2, CLASP1, CLASP2, CLASRP, CLBA1, CLCA2, CLCA3P, CLCA4, CLCC1, CLCF1, CLCN1, CLCN2, CLCN3, CLCN4, CLCN5, CLCN6, CLCN7, CLCNKA, CLCNKB, CLDN1, CLDN11, CLDN12, CLDN14, CLDN15, CLDN16,
CLDN17, CLDN18, CLDN19, CLDN2, CLDN20, CLDN22, CLDN23, CLDN24, CLDN25, CLDN3, CLDN4, CLDN5, CLDN6, CLDN7, CLDN8, CLDN9, CLDND1, CLDND2, CLEC10A, CLEC11A, CLEC14A, CLEC16A, CLEC17A, CLEC18A, CLEC1A,
CLEC1B, CLEC2A, CLEC2B, CLEC2D, CLEC2L, CLEC3A, CLEC3B, CLEC4A, CLEC4C, CLEC4G, CLEC4GP1, CLEC5A, CLEC6A, CLEC9A, CLECL1, CLGN, CLHC1, CLIC1, CLIC2, CLIC3, CLIC4, CLIC5, CLIC6, CLINT1, CLIP1,
CLIP2, CLIP3, CLIP4, CLK1, CLK2, CLK2P1, CLK3, CLK4, CLMB, CLMN, CLMP, CLN3, CLN5, CLN6, CLN8, CLNK, CLNS1A, CLOCK, CLP1, CLPB, CLPP, CLPS, CLPSL1, CLPSL2, CLPTM1,
CLPTM1L, CLPX, CLRN1, CLRN1-AS1, CLRN2, CLRN3, CLSPN, CLSTN1, CLSTN2, CLSTN3, CLTA, CLTB, CLTC, CLTCL1, CLU, CLUH, CLUHP3, CLUL1, CLVS1, CLVS2, CLXN, CLYBL, CMAHP, CMAS, CMBL,
CMC1, CMC2, CMC4, CMIP, CMKLR1, CMKLR2, CMPK1, CMPK2, CMSS1, CMTM1, CMTM2, CMTM3, CMTM4, CMTM5, CMTM6, CMTM7, CMTM8, CMTR1, CMTR2, CMYA5, CNBD1, CNBD2, CNBP, CNDP1, CNDP2,
CNEP1R1, CNFN, CNGA1, CNGA3, CNGB3, CNIH1, CNIH2, CNIH3, CNIH4, CNKSR1, CNKSR2, CNKSR3, CNMD, CNN1, CNN2, CNN3, CNNM1, CNNM2, CNNM3, CNNM4, CNOT1, CNOT10, CNOT11, CNOT2, CNOT3,
CNOT4, CNOT6, CNOT6L, CNOT7, CNOT8, CNP, CNPPD1, CNPY1, CNPY2, CNPY3, CNPY4, CNR1, CNR2, CNRIP1, CNST, CNTD1, CNTF, CNTFR, CNTLN, CNTN1, CNTN2, CNTN3, CNTN4, CNTN5, CNTN6,
CNTNAP1, CNTNAP2, CNTNAP3, CNTNAP3B, CNTNAP4, CNTNAP5, CNTROB, COA1, COA3, COA4, COA5, COA6, COA7, COA8, COASY, COBL, COBLL1, COCH, COG1, COG2, COG3, COG4, COG5, COG6, COG7,
COG8, COIL, COL10A1, COL11A1, COL11A2, COL12A1, COL13A1, COL14A1, COL15A1, COL16A1, COL17A1, COL18A1, COL18A1-AS1, COL19A1, COL1A1, COL1A2, COL20A1, COL21A1, COL22A1, COL23A1, COL24A1, COL25A1, COL26A1, COL27A1, COL28A1,
COL2A1, COL3A1, COL4A1, COL4A2, COL4A3, COL4A4, COL4A5, COL4A6, COL5A1, COL5A2, COL5A3, COL6A1, COL6A2, COL6A3, COL6A4P1, COL6A5, COL7A1, COL8A1, COL8A2, COL9A1, COL9A2, COL9A3, COLCA1, COLEC10, COLEC11,
COLEC12, COLGALT1, COLGALT2, COLQ, COMMD1, COMMD10, COMMD2, COMMD3, COMMD3-BMI1, COMMD4, COMMD5, COMMD6, COMMD7, COMMD8, COMMD9, COMP, COMT, COMTD1, COPA, COPB1, COPB2, COPE, COPG1, COPG2, COPRS,
COPS2, COPS3, COPS4, COPS5, COPS6, COPS7A, COPS7B, COPS8, COPZ1, COPZ2, COQ10A, COQ10B, COQ2, COQ3, COQ4, COQ5, COQ6, COQ7, COQ8A, COQ8B, COQ9, CORIN, CORO1A, CORO1B, CORO1C,
CORO2A, CORO2B, CORO6, CORO7, CORO7-PAM16, CORT, COTL1, COX10, COX11, COX14, COX15, COX16, COX17, COX18, COX19, COX20, COX4I1, COX4I2, COX5A, COX5B, COX6A1, COX6A2, COX6B1, COX6B2, COX6C,
COX7A1, COX7A2, COX7A2L, COX7B, COX7B2, COX7C, COX8A, COX8BP, COX8C, COXFA4L3, CP, CPA3, CPA4, CPA6, CPAMD8, CPAP, CPB1, CPB2, CPD, CPE, CPEB1, CPEB2, CPEB3, CPEB4, CPED1,
CPLANE1, CPLX1, CPLX2, CPM, CPN1, CPN2, CPNE1, CPNE2, CPNE3, CPNE4, CPNE5, CPNE6, CPNE7, CPNE8, CPNE9, CPOX, CPPED1, CPQ, CPS1, CPS1-IT1, CPSF1, CPSF2, CPSF3, CPSF4, CPSF4L,
CPSF6, CPSF7, CPT1A, CPT1B, CPT1C, CPT2, CPTP, CPVL, CPXCR1, CPXM1, CPXM2, CPZ, CR1, CR1L, CR2, CRABP1, CRABP2, CRACD, CRACDL, CRACR2A, CRACR2B, CRADD, CRAMP1, CRAT, CRB1,
CRB2, CRB3, CRBN, CRCP, CRCT1, CREB1, CREB3, CREB3L1, CREB3L2, CREB3L3, CREB3L4, CREB5, CREBBP, CREBL2, CREBRF, CREBZF, CREG1, CREG2, CRELD1, CRELD2, CREM, CRH, CRHBP, CRHR1, CRHR2,
CRIM1, CRIP1, CRIP2, CRIP3, CRIPAK, CRIPT, CRISP1, CRISP2, CRISP3, CRISPLD1, CRISPLD2, CRK, CRKL, CRLF1, CRLF2, CRLF3, CRLS1, CRMP1, CRNDE, CRNKL1, CRNN, CROCC, CROCCP2, CROCCP3, CROT,
CRP, CRPPA, CRSP8P, CRTAC1, CRTAM, CRTAP, CRTC1, CRTC2, CRTC3, CRY1, CRY2, CRYAA, CRYAB, CRYBA2, CRYBA4, CRYBB1, CRYBB2P1, CRYBB3, CRYBG1, CRYBG2, CRYBG3, CRYGC, CRYGD, CRYGN, CRYGS,
CRYL1, CRYM, CRYZ, CRYZL1, CS, CSAD, CSAG1, CSDC2, CSDE1, CSE1L, CSF1, CSF1R, CSF2, CSF2RA, CSF2RB, CSF2RBP1, CSF3, CSF3R, CSGALNACT1, CSGALNACT2, CSHL1, CSK, CSKMT, CSMD1, CSMD2,
CSMD3, CSN1S1, CSN1S2AP, CSN1S2BP, CSN2, CSNK1A1, CSNK1A1L, CSNK1A1P1, CSNK1D, CSNK1E, CSNK1G1, CSNK1G2, CSNK1G2-AS1, CSNK1G3, CSNK2A1, CSNK2A2, CSNK2A3, CSNK2B, CSPG4, CSPG4P1Y, CSPG5, CSPP1, CSRNP1, CSRNP2, CSRNP3,
CSRP1, CSRP2, CSRP3, CST1, CST11, CST2, CST3, CST5, CST6, CST7, CST8, CST9, CST9L, CSTA, CSTB, CSTF1, CSTF2, CSTF2T, CSTF3, CSTL1, CSTPP1, CT45A3, CT45A5, CT45A6, CT55,
CT62, CT83, CTAG1A, CTAG2, CTAGE1, CTAGE10P, CTAGE11P, CTAGE15, CTAGE4, CTAGE6, CTAGE7P, CTAGE9, CTBP1, CTBP1-DT, CTBP2, CTBS, CTC1, CTCF, CTCFL, CTDNEP1, CTDP1, CTDSP1, CTDSP2, CTDSPL, CTDSPL2,
CTF1, CTH, CTHRC1, CTIF, CTLA4, CTNNA1, CTNNA2, CTNNA3, CTNNAL1, CTNNB1, CTNNBIP1, CTNNBL1, CTNND1, CTNND2, CTNS, CTPS1, CTPS2, CTR9, CTRB1, CTRB2, CTRC, CTRL, CTSA, CTSB, CTSC,
CTSD, CTSE, CTSF, CTSG, CTSH, CTSK, CTSL, CTSL3P, CTSLP2, CTSO, CTSS, CTSV, CTSW, CTSZ, CTTN, CTTNBP2, CTTNBP2NL, CTU1, CTU2, CTXN1, CTXN2, CTXN3, CUBN, CUEDC1, CUEDC2,
CUL1, CUL2, CUL3, CUL4A, CUL4B, CUL5, CUL7, CUL9, CUTA, CUTC, CUX1, CUX2, CUZD1, CWC15, CWC22, CWC25, CWC27, CWF19L1, CWF19L2, CWH43, CX3CL1, CX3CR1, CXADR, CXADRP2, CXCL1,
CXCL10, CXCL11, CXCL12, CXCL14, CXCL16, CXCL17, CXCL2, CXCL3, CXCL5, CXCL6, CXCL8, CXCL9, CXCR1, CXCR2, CXCR2P1, CXCR3, CXCR4, CXCR5, CXCR6, CXorf38, CXorf49B, CXorf51A, CXorf51B, CXorf58, CXorf65,
CXXC1, CXXC4, CXXC5, CYB561, CYB561A3, CYB561D1, CYB561D2, CYB5A, CYB5B, CYB5D1, CYB5D2, CYB5R1, CYB5R2, CYB5R3, CYB5R4, CYB5R5, CYBA, CYBB, CYBC1, CYBRD1, CYC1, CYCS, CYCSP52, CYFIP1, CYFIP2,
CYGB, CYLC1, CYLC2, CYLD, CYP11A1, CYP11B2, CYP17A1, CYP19A1, CYP1A1, CYP1A2, CYP1B1, CYP20A1, CYP24A1, CYP26A1, CYP26B1, CYP26C1, CYP27A1, CYP27B1, CYP2A13, CYP2A6, CYP2B6, CYP2B7P, CYP2C19, CYP2C8, CYP2D6,
CYP2D7, CYP2E1, CYP2F1, CYP2G1P, CYP2J2, CYP2R1, CYP2S1, CYP2U1, CYP2W1, CYP39A1, CYP3A4, CYP3A43, CYP3A5, CYP3A7, CYP46A1, CYP4A11, CYP4A22, CYP4B1, CYP4F11, CYP4F12, CYP4F2, CYP4F24P, CYP4F3, CYP4F30P, CYP4F8,
CYP4V2, CYP4X1, CYP4Z1, CYP51A1, CYP7A1, CYP7B1, CYP8B1, CYREN, CYRIA, CYRIB, CYS1, CYSLTR1, CYSLTR2, CYSRT1, CYSTM1, CYTH1, CYTH2, CYTH3, CYTH4, CYTIP, CYTL1, CYTOR, CYYR1, CZIB, D21S2088E,
D2HGDH, DAAM1, DAAM2, DAB1, DAB2, DAB2IP, DACH1, DACH2, DACT1, DACT2, DACT3, DAD1, DAG1, DAGLA, DAGLB, DALRD3, DANCR, DAND5, DAO, DAP, DAP3, DAPK1, DAPK2, DAPK3, DAPL1,
DAPP1, DARS1, DARS2, DAW1, DAXX, DAZAP1, DAZAP2, DAZL, DBF4, DBF4B, DBI, DBIL5P, DBIL5P2, DBN1, DBNDD1, DBNDD2, DBNL, DBP, DBR1, DBT, DBX1, DBX2, DCAF10, DCAF11, DCAF12,
DCAF12L1, DCAF12L2, DCAF13, DCAF15, DCAF16, DCAF17, DCAF4, DCAF4L1, DCAF4L2, DCAF5, DCAF6, DCAF7, DCAF8, DCAF8L1, DCAF8L2, DCAKD, DCBLD1, DCBLD2, DCC, DCDC1, DCDC2, DCDC2B, DCHS1, DCHS2, DCK,
DCLK1, DCLK2, DCLK3, DCLRE1A, DCLRE1B, DCLRE1C, DCN, DCP1A, DCP1B, DCP2, DCPH1, DCPS, DCST1, DCSTAMP, DCT, DCTD, DCTN1, DCTN2, DCTN3, DCTN4, DCTN5, DCTN6, DCTPP1, DCUN1D1, DCUN1D2,
DCUN1D3, DCUN1D4, DCUN1D5, DCX, DCXR, DDA1, DDAH1, DDAH2, DDB1, DDB2, DDC, DDHD1, DDHD2, DDI1, DDI2, DDIAS, DDIT3, DDIT4, DDIT4L, DDN, DDO, DDOST, DDR1, DDR2, DDRGK1,
DDT, DDTL, DDX1, DDX10, DDX11, DDX11L1, DDX11L10, DDX11L2, DDX11L9, DDX12P, DDX17, DDX18, DDX19A, DDX19B, DDX20, DDX21, DDX23, DDX24, DDX25, DDX27, DDX28, DDX31, DDX39A, DDX39B, DDX3X,
DDX3Y, DDX4, DDX41, DDX42, DDX43, DDX46, DDX47, DDX49, DDX5, DDX50, DDX51, DDX52, DDX53, DDX54, DDX55, DDX56, DDX59, DDX6, DDX60, DDX60L, DEAF1, DECR1, DECR2, DEDD, DEDD2,
DEF6, DEF8, DEFA1, DEFA1B, DEFA4, DEFA6, DEFB1, DEFB103A, DEFB103B, DEFB104A, DEFB104B, DEFB105A, DEFB105B, DEFB106A, DEFB106B, DEFB107A, DEFB107B, DEFB110, DEFB113, DEFB114, DEFB116, DEFB118, DEFB119, DEFB121, DEFB126,
DEFB132, DEFB133, DEFB135, DEFB4A, DEFB4B, DEFT1P, DEFT1P2, DEGS1, DEGS2, DEK, DELE1, DELEC1, DEMA1, DENND10, DENND10P1, DENND11, DENND1A, DENND1B, DENND1C, DENND2A, DENND2C, DENND2D, DENND3, DENND4A, DENND4B,
DENND4C, DENND5A, DENND5B, DENND6A, DENND6B, DENR, DEPDC1, DEPDC1B, DEPDC4, DEPDC5, DEPDC7, DEPP1, DEPTOR, DERA, DERL1, DERL2, DERL3, DES, DESI1, DESI2, DET1, DEUP1, DEXI, DFFA, DFFB,
DGAT1, DGAT2, DGAT2L6, DGCR11, DGCR2, DGCR5, DGCR6, DGCR6L, DGCR8, DGKA, DGKB, DGKD, DGKE, DGKG, DGKH, DGKI, DGKK, DGKQ, DGKZ, DGLUCY, DGUOK, DHCR24, DHCR7, DHDDS, DHDH,
DHFR, DHFR2, DHH, DHODH, DHPS, DHRS1, DHRS11, DHRS12, DHRS13, DHRS2, DHRS3, DHRS4, DHRS4-AS1, DHRS4L1, DHRS4L2, DHRS7, DHRS7B, DHRS7C, DHRS9, DHRSX, DHTKD1, DHX15, DHX16, DHX29, DHX30,
DHX32, DHX33, DHX34, DHX35, DHX36, DHX37, DHX38, DHX40, DHX57, DHX58, DHX8, DHX9, DIABLO, DIAPH1, DIAPH2, DIAPH3, DICER1, DICER1-AS1, DIDO1, DIMT1, DIO1, DIO2, DIO3, DIO3OS, DIP2A,
DIP2B, DIP2C, DIPK1A, DIPK1B, DIPK1C, DIPK2A, DIPK2B, DIRAS1, DIRAS2, DIRAS3, DIRC1, DIRC3, DIS3, DIS3L, DIS3L2, DISC1, DISC2, DISP1, DISP2, DIXDC1, DKC1, DKFZP434A062, DKFZP434J0226, DKFZP586I1420, DKK1,
DKK2, DKK3, DKKL1, DLAT, DLC1, DLD, DLEC1, DLEU1, DLEU2, DLEU2L, DLEU7, DLG1, DLG2, DLG3, DLG4, DLG5, DLGAP1, DLGAP2, DLGAP3, DLGAP4, DLGAP5, DLK1, DLK2, DLL1, DLL3,
DLL4, DLST, DLX1, DLX2, DLX3, DLX4, DLX5, DLX6, DLX6-AS1, DMAC2, DMAC2L, DMAP1, DMBT1, DMBX1, DMC1, DMD, DMGDH, DMKN, DMPK, DMRT1, DMRT2, DMRT3, DMRTA1, DMRTA2, DMRTB1,
DMRTC2, DMTF1, DMTN, DMWD, DMXL1, DMXL2, DNA2, DNAAF1, DNAAF11, DNAAF19, DNAAF2, DNAAF3, DNAAF4, DNAAF4-CCPG1, DNAAF5, DNAAF8, DNAAF9, DNAH1, DNAH10, DNAH11, DNAH12, DNAH14, DNAH17, DNAH2, DNAH3,
DNAH5, DNAH6, DNAH7, DNAH8, DNAH9, DNAI1, DNAI2, DNAI7, DNAJA1, DNAJA2, DNAJA3, DNAJA4, DNAJB1, DNAJB11, DNAJB12, DNAJB13, DNAJB14, DNAJB2, DNAJB3P, DNAJB4, DNAJB5, DNAJB6, DNAJB7, DNAJB8, DNAJB9,
DNAJC1, DNAJC10, DNAJC11, DNAJC12, DNAJC13, DNAJC14, DNAJC15, DNAJC16, DNAJC17, DNAJC18, DNAJC19, DNAJC2, DNAJC21, DNAJC22, DNAJC24, DNAJC25, DNAJC25-GNG10, DNAJC27, DNAJC27-AS1, DNAJC28, DNAJC3, DNAJC30, DNAJC4, DNAJC5, DNAJC5B,
DNAJC5G, DNAJC6, DNAJC7, DNAJC8, DNAJC9, DNAJC9-AS1, DNAL1, DNAL4, DNALI1, DNASE1, DNASE1L1, DNASE1L2, DNASE1L3, DNASE2, DND1, DNER, DNHD1, DNLZ, DNM1, DNM1L, DNM1P35, DNM1P41, DNM1P46, DNM2, DNM3,
DNM3OS, DNMBP, DNMBP-AS1, DNMT1, DNMT3A, DNMT3B, DNMT3L, DNPEP, DNPH1, DNTT, DNTTIP1, DNTTIP2, DOC2A, DOC2B, DOC2GP, DOCK1, DOCK10, DOCK11, DOCK2, DOCK3, DOCK4, DOCK5, DOCK6, DOCK7, DOCK8,
DOCK8-AS1, DOCK9, DOHH, DOK1, DOK2, DOK3, DOK4, DOK5, DOK6, DOK7, DOLK, DOLPP1, DONSON, DOP1A, DOP1B, DORIP1, DOT1L, DPAGT1, DPCD, DPEP1, DPEP2, DPEP3, DPF1, DPF2, DPF3,
DPH1, DPH2, DPH3, DPH3P1, DPH5, DPH6, DPH7, DPM1, DPM2, DPM3, DPP10, DPP3, DPP4, DPP6, DPP7, DPP8, DPP9, DPPA2, DPPA4, DPPA5, DPRXP4, DPT, DPY19L1, DPY19L1P1, DPY19L2,
DPY19L2P1, DPY19L2P2, DPY19L2P3, DPY19L2P4, DPY19L3, DPY19L4, DPY30, DPYD, DPYS, DPYSL2, DPYSL3, DPYSL4, DPYSL5, DQX1, DR1, DRAM1, DRAM2, DRAP1, DRAXIN, DRC1, DRC10, DRC11, DRC12, DRC2, DRC3,
DRC4, DRC7, DRC8, DRC9, DRD1, DRD2, DRD4, DRD5, DRG1, DRG2, DRGX, DROSHA, DRP2, DSC1, DSC2, DSC3, DSCAM, DSCAM-AS1, DSCAML1, DSCC1, DSCR10, DSCR4, DSCR8, DSCR9, DSE,
DSEL, DSG2, DSG3, DSN1, DSP, DSPP, DST, DSTN, DSTNP2, DSTYK, DTD1, DTD2, DTHD1, DTL, DTNA, DTNB, DTNBP1, DTWD1, DTWD2, DTX1, DTX2, DTX2P1-UPK3BP1-PMS2P11, DTX3, DTX3L, DTX4,
DTYMK, DUOX1, DUOX2, DUOXA1, DUOXA2, DUS1L, DUS2, DUS3L, DUS4L, DUSP1, DUSP10, DUSP11, DUSP12, DUSP13B, DUSP14, DUSP15, DUSP16, DUSP18, DUSP19, DUSP2, DUSP21, DUSP22, DUSP23, DUSP26, DUSP28,
DUSP29, DUSP3, DUSP4, DUSP5, DUSP5P1, DUSP6, DUSP7, DUSP8, DUSP9, DUT, DUX4, DUX4L2, DUX4L3, DUX4L4, DUX4L5, DUX4L6, DUX4L7, DUX4L8, DVL1, DVL2, DVL3, DXO, DYDC1, DYDC2, DYM,
DYNAP, DYNC1H1, DYNC1I1, DYNC1I2, DYNC1LI1, DYNC1LI2, DYNC2H1, DYNC2LI1, DYNLL1, DYNLL2, DYNLRB1, DYNLRB2, DYNLT1, DYNLT3, DYRK1A, DYRK1B, DYRK2, DYRK3, DYRK4, DYSF, DZANK1, DZIP1, DZIP1L, DZIP3, E2F1,
E2F2, E2F3, E2F4, E2F5, E2F6, E2F7, E2F8, E4F1, EAF1, EAF2, EAPP, EARS2, EBAG9, EBF1, EBF2, EBF3, EBF4, EBI3, EBLN1, EBLN2, EBNA1BP2, EBP, EBPL, ECD, ECE1,
ECE2, ECEL1, ECEL1P2, ECH1, ECHDC1, ECHDC2, ECHDC3, ECHS1, ECI1, ECI2, ECM1, ECM2, ECPAS, ECSCR, ECSIT, ECT2, ECT2L, EDA, EDA2R, EDAR, EDARADD, EDC3, EDC4, EDEM1, EDEM2,
EDEM3, EDF1, EDIL3, EDN1, EDN2, EDN3, EDNRA, EDNRB, EDRF1, EEA1, EED, EEF1A1, EEF1A2, EEF1AKMT2, EEF1AKMT3, EEF1B2, EEF1D, EEF1DP3, EEF1E1, EEF1E1-BLOC1S5, EEF1G, EEF2, EEF2K, EEF2KMT, EEFSEC,
EEIG1, EEIG2, EEPD1, EFCAB10, EFCAB11, EFCAB12, EFCAB13, EFCAB14, EFCAB5, EFCAB6, EFCAB7, EFCAB8, EFCAB9, EFCC1, EFEMP1, EFEMP2, EFHB, EFHC1, EFHC2, EFHD1, EFHD2, EFL1, EFNA1, EFNA2, EFNA3,
EFNA4, EFNA5, EFNB1, EFNB2, EFNB3, EFR3A, EFR3B, EFS, EFTUD2, EGF, EGFEM1P, EGFL6, EGFL7, EGFL8, EGFLAM, EGFR, EGLN1, EGLN2, EGLN3, EGOT, EGR1, EGR2, EGR3, EGR4, EHBP1,
EHBP1L1, EHD1, EHD2, EHD3, EHD4, EHF, EHHADH, EHMT1, EHMT2, EI24, EID1, EID2, EID2B, EID3, EIF1, EIF1AD, EIF1AX, EIF1AY, EIF1B, EIF2A, EIF2AK1, EIF2AK2, EIF2AK3, EIF2AK4, EIF2B1,
EIF2B2, EIF2B3, EIF2B4, EIF2B5, EIF2D, EIF2S1, EIF2S2, EIF2S3, EIF3A, EIF3B, EIF3C, EIF3CL, EIF3D, EIF3E, EIF3F, EIF3G, EIF3H, EIF3I, EIF3J, EIF3K, EIF3L, EIF3M, EIF4A1, EIF4A2, EIF4A3,
EIF4B, EIF4E, EIF4E1B, EIF4E2, EIF4E3, EIF4EBP1, EIF4EBP2, EIF4EBP3, EIF4ENIF1, EIF4G1, EIF4G2, EIF4G3, EIF4H, EIF5, EIF5A, EIF5A2, EIF5AL1, EIF5B, EIF6, ELAC1, ELAC2, ELANE, ELAPOR1, ELAPOR2, ELAVL1,
ELAVL2, ELAVL3, ELAVL4, ELF1, ELF2, ELF3, ELF4, ELFN1, ELFN2, ELK1, ELK3, ELK4, ELL, ELL2, ELL3, ELMO1, ELMO2, ELMO3, ELMOD1, ELMOD2, ELMOD3, ELN, ELOF1, ELOVL1, ELOVL2,
ELOVL3, ELOVL4, ELOVL5, ELOVL6, ELOVL7, ELP1, ELP2, ELP3, ELP4, ELP5, ELP6, ELSPBP1, EMB, EMBP1, EMC1, EMC10, EMC2, EMC3, EMC4, EMC6, EMC7, EMC8, EMC9, EMCN, EMD,
EME1, EME2, EMG1, EMID1, EMILIN1, EMILIN2, EMILIN3, EML1, EML2, EML3, EML4, EML5, EML6, EMP1, EMP2, EMP3, EMSY, EMX1, EMX2, EMX2OS, EN1, EN2, ENAH, ENAM, ENC1,
ENDOD1, ENDOG, ENDOU, ENDOV, ENG, ENGASE, ENHO, ENKD1, ENKUR, ENO1, ENO1-AS1, ENO2, ENO3, ENO4, ENOPH1, ENOSF1, ENOX1, ENOX2, ENPEP, ENPP1, ENPP2, ENPP3, ENPP4, ENPP5, ENPP6,
ENPP7, ENSA, ENTPD1, ENTPD2, ENTPD3, ENTPD3-AS1, ENTPD4, ENTPD5, ENTPD6, ENTPD7, ENTPD8, ENTREP1, ENTREP2, ENTREP3, ENY2, EOGT, EOLA1, EOLA2, EOMES, EP300, EP400, EP400P1, EPAS1, EPB41, EPB41L1,
EPB41L2, EPB41L3, EPB41L4A, EPB41L4A-AS1, EPB41L4B, EPB41L5, EPB42, EPC1, EPC2, EPCAM, EPCIP, EPCIP-AS1, EPDR1, EPG5, EPGN, EPHA1, EPHA10, EPHA2, EPHA3, EPHA4, EPHA5, EPHA6, EPHA7, EPHA8, EPHB1,
EPHB2, EPHB3, EPHB4, EPHB6, EPHX1, EPHX2, EPHX3, EPHX4, EPM2A, EPM2AIP1, EPN1, EPN2, EPN3, EPO, EPOP, EPOR, EPPIN, EPPIN-WFDC6, EPPK1, EPRS1, EPS15, EPS15L1, EPS8, EPS8L1, EPS8L2,
EPS8L3, EPSTI1, EPX, EPYC, ERAL1, ERAP1, ERAP2, ERAS, ERBB2, ERBB3, ERBB4, ERBIN, ERC1, ERC2, ERC2-IT1, ERCC1, ERCC2, ERCC3, ERCC4, ERCC5, ERCC6, ERCC6L, ERCC6L2, ERCC6L2-AS1, ERCC8,
EREG, ERF, ERFE, ERG, ERG28, ERGIC1, ERGIC2, ERGIC3, ERH, ERI1, ERI2, ERI3, ERICH1, ERICH2, ERICH3, ERICH4, ERICH5, ERICH6, ERICH6B, ERLEC1, ERLIN1, ERLIN2, ERMAP, ERMARD, ERMN,
ERMP1, ERN1, ERN2, ERO1A, ERO1B, ERP27, ERP29, ERP44, ERRFI1, ERV3-1, ERVFRD-1, ERVK13-1, ERVMER34-1, ESAM, ESCO1, ESCO2, ESD, ESF1, ESM1, ESPL1, ESPN, ESPNL, ESR1, ESR2, ESRG,
ESRP1, ESRP2, ESRRA, ESRRB, ESRRG, ESS2, ESX1, ESYT1, ESYT2, ESYT3, ETAA1, ETF1, ETFA, ETFB, ETFBKMT, ETFDH, ETFRF1, ETHE1, ETNK1, ETNK2, ETNPPL, ETS1, ETS2, ETV1, ETV2,
ETV3, ETV3L, ETV4, ETV5, ETV6, ETV7, EVA1A, EVA1B, EVA1C, EVC, EVC2, EVI2A, EVI2B, EVI5, EVI5L, EVL, EVPL, EVPLL, EVX2, EWSAT1, EWSR1, EXD1, EXD2, EXD3, EXO1,
EXO5, EXOC1, EXOC2, EXOC3, EXOC3-AS1, EXOC3L1, EXOC3L2, EXOC3L4, EXOC4, EXOC5, EXOC6, EXOC6B, EXOC7, EXOC8, EXOG, EXOSC1, EXOSC10, EXOSC2, EXOSC3, EXOSC4, EXOSC5, EXOSC6, EXOSC7, EXOSC8, EXOSC9,
EXPH5, EXT1, EXT2, EXTL1, EXTL2, EXTL3, EYA1, EYA2, EYA3, EYA4, EZH1, EZH2, EZR, F10, F11, F11R, F12, F13A1, F13B, F2, F2R, F2RL1, F2RL2, F2RL3, F3,
F5, F7, F8, F8A1, F8A2, F8A3, F9, FA2H, FAAH, FAAH2, FAAP100, FAAP20, FAAP24, FABP1, FABP12, FABP2, FABP3, FABP4, FABP5, FABP5P3, FABP6, FABP7, FABP9, FADD, FADS1,
FADS2, FADS3, FADS6, FAF1, FAF2, FAH, FAHD1, FAHD2A, FAHD2B, FAIM, FAIM2, FAM106A, FAM107A, FAM107B, FAM110A, FAM110B, FAM110C, FAM110D, FAM111A, FAM111B, FAM114A1, FAM114A2, FAM117A, FAM117B, FAM120A,
FAM120A2P, FAM120AOS, FAM120B, FAM120C, FAM124A, FAM124B, FAM131A, FAM131B, FAM131C, FAM133A, FAM133B, FAM135A, FAM135B, FAM138A, FAM138B, FAM138C, FAM138D, FAM138E, FAM138F, FAM13A, FAM13B, FAM13C, FAM149A, FAM149B1, FAM151A,
FAM151B, FAM153B, FAM153CP, FAM156A, FAM156B, FAM157A, FAM157B, FAM161A, FAM161B, FAM162A, FAM162B, FAM163A, FAM163B, FAM167A, FAM167B, FAM168A, FAM168B, FAM169A, FAM169BP, FAM170B, FAM171A1, FAM171A2, FAM171B, FAM174A, FAM174B,
FAM174C, FAM177A1, FAM177B, FAM178B, FAM180A, FAM180B, FAM181A, FAM181A-AS1, FAM181B, FAM182A, FAM184A, FAM184B, FAM185A, FAM186A, FAM186B, FAM187A, FAM187B, FAM193A, FAM193B, FAM194C, FAM199X, FAM201A, FAM204A, FAM209A, FAM209B,
FAM20A, FAM20B, FAM20C, FAM215A, FAM216A, FAM216B, FAM217A, FAM217B, FAM218A, FAM219A, FAM219B, FAM220A, FAM221A, FAM221B, FAM222A, FAM222B, FAM223A, FAM223B, FAM224A, FAM224B, FAM225A, FAM225B, FAM226A, FAM226B, FAM227A,
FAM227B, FAM228A, FAM228B, FAM229A, FAM229B, FAM234A, FAM234B, FAM238A, FAM238C, FAM241A, FAM241B, FAM24A, FAM24B, FAM24B-CUZD1, FAM25A, FAM25C, FAM25G, FAM27B, FAM27C, FAM27E5, FAM30A, FAM32A, FAM3A, FAM3B, FAM3C,
FAM3D, FAM43A, FAM43B, FAM47A, FAM47B, FAM47E, FAM47E-STBD1, FAM50A, FAM50B, FAM53A, FAM53B, FAM53C, FAM66A, FAM66B, FAM66C, FAM66D, FAM66E, FAM76A, FAM76B, FAM78A, FAM78B, FAM81A, FAM81B, FAM86B1, FAM86B2,
FAM86C1P, FAM86C2P, FAM86DP, FAM86EP, FAM86FP, FAM86HP, FAM89A, FAM89B, FAM8A1, FAM90A1, FAM90A25P, FAM91A1, FAM99A, FAM99B, FAM9A, FAM9B, FAM9C, FAN1, FANCA, FANCB, FANCC, FANCD2, FANCD2OS, FANCE, FANCF,
FANCG, FANCI, FANCL, FANCM, FANK1, FAP, FAR1, FAR2, FARP1, FARP2, FARS2, FARSA, FARSB, FAS, FAS-AS1, FASLG, FASN, FASTK, FASTKD1, FASTKD2, FASTKD3, FASTKD5, FAT1, FAT2, FAT3,
FAT4, FAU, FAXC, FAXDC2, FBF1, FBH1, FBL, FBLIM1, FBLL1, FBLN1, FBLN2, FBLN5, FBLN7, FBN1, FBN2, FBN3, FBP1, FBP2, FBRS, FBRSL1, FBXL12, FBXL13, FBXL14, FBXL15, FBXL16,
FBXL17, FBXL18, FBXL19, FBXL19-AS1, FBXL2, FBXL20, FBXL21P, FBXL22, FBXL3, FBXL4, FBXL5, FBXL6, FBXL7, FBXL8, FBXL9P, FBXO10, FBXO11, FBXO15, FBXO16, FBXO17, FBXO2, FBXO21, FBXO22, FBXO22-AS1, FBXO24, FBXO25,
FBXO27, FBXO28, FBXO3, FBXO30, FBXO31, FBXO32, FBXO33, FBXO34, FBXO36, FBXO38, FBXO39, FBXO4, FBXO40, FBXO41, FBXO42, FBXO43, FBXO44, FBXO45, FBXO46, FBXO47, FBXO48, FBXO5, FBXO6, FBXO7, FBXO8,
FBXO9, FBXW10, FBXW10B, FBXW11, FBXW12, FBXW2, FBXW4, FBXW4P1, FBXW5, FBXW7, FBXW8, FBXW9, FCAMR, FCAR, FCER1G, FCER2, FCF1, FCGBP, FCGR1A, FCGR1CP, FCGR2A, FCGR2B, FCGR2C, FCGRT, FCHO1,
FCHO2, FCHSD1, FCHSD2, FCMR, FCN1, FCN2, FCRL1, FCRL3, FCRL4, FCRL5, FCRL6, FCRLA, FCRLB, FCSK, FDCSP, FDFT1, FDPS, FDPSP2, FDX1, FDX2, FDXACB1, FDXR, FECH, FEM1A, FEM1B,
FEM1C, FEN1, FER, FER1L4, FER1L5, FERD3L, FERMT1, FERMT2, FERMT3, FERRY3, FES, FETUB, FEV, FEZ1, FEZ2, FEZF1, FEZF2, FFAR1, FFAR2, FFAR3, FFAR4, FGA, FGB, FGD1, FGD2,
FGD3, FGD4, FGD5, FGD6, FGF1, FGF10, FGF11, FGF12, FGF13, FGF14, FGF14-IT1, FGF16, FGF17, FGF18, FGF19, FGF2, FGF20, FGF21, FGF22, FGF23, FGF3, FGF4, FGF5, FGF6, FGF7,
FGF7P3, FGF7P6, FGF8, FGF9, FGFBP1, FGFBP2, FGFBP3, FGFR1, FGFR1OP2, FGFR2, FGFR3, FGFR4, FGFRL1, FGG, FGGY, FGL1, FGL2, FGR, FH, FHAD1, FHDC1, FHIP1A, FHIP1B, FHIP2A, FHIP2B,
FHIT, FHL1, FHL2, FHL3, FHL5, FHOD1, FHOD3, FIBCD1, FIBIN, FIBP, FICD, FIG4, FIGLA, FIGN, FIGNL1, FIGNL2, FILIP1, FILIP1L, FIMP1, FIP1L1, FIRRM, FIS1, FITM1, FITM2, FIZ1,
FJX1, FKBP10, FKBP11, FKBP14, FKBP15, FKBP1A, FKBP1A-SDCBP2, FKBP1AP1, FKBP1B, FKBP2, FKBP3, FKBP4, FKBP5, FKBP6, FKBP7, FKBP8, FKBP9, FKBP9P1, FKBPL, FKRP, FKSG29, FKTN, FLACC1, FLAD1, FLCN,
FLI1, FLII, FLJ12825, FLJ13224, FLJ16779, FLJ21408, FLJ22184, FLJ23867, FLJ25758, FLJ30679, FLJ33534, FLJ33581, FLJ36000, FLJ36777, FLJ37035, FLJ37201, FLJ39080, FLJ40194, FLJ42102, FLJ42351, FLJ42627, FLJ44511, FLJ44635, FLJ45079, FLJ45513

Set: POLR2A
polymerase (RNA) II (DNA directed) polypeptide A, 220kDa. This gene encodes the largest subunit of RNA polymerase II, the polymerase responsible for synthesizing messenger RNA in eukaryotes. The product of this gene contains a carboxy terminal domain composed of heptapeptide repeats that are essential for polymerase activity. These repeats contain serine and threonine residues that are phosphorylated in actively transcribing RNA polymerase. In addition, this subunit, in combination with several other polymerase subunits, forms the DNA binding domain of the polymerase, a groove in which the DNA template is transcribed into RNA. [provided by RefSeq, Jul 2008] (NCBI Entrez Gene Database, 5430)
Link: http://www.ncbi.nlm.nih.gov/gene/5430
